Organism: Homo sapiens
Source: Harmonizome dataset GO Biological Process Annotations
Set type: biological process
Association: gene-biological process associations from curated gene annotations
Measurement: association by literature curation

Genes (20):
ABCA12 ALOX12 ALOX12B ALOXE3 CDH1 CLDN1 CLDN4 CYP26B1 FLG FLG2 GAK GBA1 HRNR KDF1 KRT1 KRT16 SFN SRF TMEM79 TP63

Gene list: regulation of water loss via skin
A process that modulates the rate or extent of water loss from an organism via the skin. (Gene Ontology, GO_0033561)
Link: http://amigo.geneontology.org/amigo/term/GO:0033561
